Otospermophilus beecheyi: curated Gene Ontology annotations
Source: UniProt-GOA
Evidence codes: ISS sequence or structural similarity

mitochondrial inner membrane (cellular component, GO:0005743)
- MT-CYB (Cytochrome b): located in, ISS
